GO term: positive regulation of inhibitory postsynaptic potential
Species: Bos taurus
Database: Gene Ontology annotations
Description: Any process that activates or increases the frequency, rate or extent of inhibitory postsynaptic potential (IPSP). IPSP is a temporary decrease in postsynaptic membrane potential due to the flow of negatively charged ions into the postsynaptic cell. The flow of ions that causes an IPSP is an inhibitory postsynaptic current (IPSC) and makes it more difficult for the neuron to fire an action potential.
Identifier: GO:0097151
Synonyms: positive regulation of inhibitory post-synaptic membrane potential; positive regulation of IPSP
Parent terms: is a positive regulation of nervous system process; is a modulation of inhibitory postsynaptic potential
Regulates: positively regulates inhibitory postsynaptic potential
Aspect: biological process
Evidence codes: IEA electronic annotation

Genes annotated directly (1):
- NLGN2 (neuroligin 2): involved in, IEA
